Odontobuthus doriae: curated Gene Ontology annotations
Source: UniProt-GOA
Evidence codes: EXP inferred from experiment; IDA direct assay

venom-mediated inhibition of voltage-gated potassium channel activity (biological process, GO:0044562)
- P0CC12 (Potassium channel toxin alpha-KTx 8.5): involved in, IDA in interaction with taxon 8355 PMID:17070524

extracellular region (cellular component, GO:0005576)
- P84646 (Alpha-toxin OD1): located in, IDA PMID:16038905
- P0CC12: located in, IDA PMID:17070524
- P0C909 (Potassium channel toxin alpha-KTx 3.11): located in, EXP PMID:18471844

potassium channel inhibitor activity (molecular function, GO:0019870)
- P0CC12: enables, IDA PMID:17070524

sodium channel inhibitor activity (molecular function, GO:0019871)
- P84646: enables, IDA PMID:16038905

toxin activity (molecular function, GO:0090729)
- P0CC12: enables, IDA in interaction with taxon 8355 PMID:17070524
